Organism: Homo sapiens
Source: Harmonizome dataset WikiPathways Pathways 2024
Set type: pathway
Association: protein-pathway associations from curated pathways
Measurement: association by literature curation

Genes (42):
POLR1D, POLR3D, POLR1E, ERCC3, POLR3H, GTF2A2, POLR2B, GTF2H1, GTF2B, MNAT1, GTF2H3, GTF2F2, TAF13, POLR2H, POLR2G, TAF6, POLR2J, POLR1A, ILK, POLR2K, POLR2E, ERCC2, GTF2H2C, TBP, POLR2F,
GTF2H4, POLR2A, POLR3E, GTF2E2, POLR1B, GTF2E1, POLR2I, POLR3B, POLR2C, CDK7, POLR3K, TAF7, CCNH, TAF12, TAF5, TAF9, GTF2H2

Set: Eukaryotic transcription initiation
Link: https://www.wikipathways.org/pathways/WP405.html
